Organism: Homo sapiens
Source: DIANA-TarBase v9

Targets supported by HITS-CLIP (18):
AHDC1, CNR1, CTSO, DNAH6, ENSG00000285827, GNAI1, GRM5, IGF2R, KMT2A, LTA4H, LTN1, MMP16, OPA1, PDHA1, PTBP3, SYT16, TNPO1, USP34

Targets supported by PAR-CLIP (116):
FGF2 TP53INP1 RABGAP1L ETFA SMAD4 ANKRD40 GOLM2 RPA1 SLC35E3 TRIB1 GLCCI1 SYNCRIP ZWINT RAB3GAP2 REV3L HNRNPK NSD1 ZNF850 UBE4A APPL1 AKAP17A TAPBP PAK2 PTPN1 TM9SF3
SGTB CPSF6 RRN3 NF1 SPPL3 SMAD3 VEZF1 TMEM245 SMIM10 SP4 CDC73 TMPO CAPN7 CBX3 TNRC6B MED13L RAC1 ADAR BTG2 BRD2 RIC1 ANKRD52 LRP6 MAF1 VPS54
KLHL28 EAF1 SDE2 RPL15 ASB7 FAM107B FRRS1 DIPK1A H4C8 NOTCH2 MAP3K3 DIS3 CARM1 BCLAF3 CAPZA1 DCP1A DENND4C ZBTB11 REST TNRC6C VEZT POU2F1 DDX47 NFKB1 EED
DUSP14 GPBP1L1 RAD21 PCGF2 NUDT21 HECTD1 E2F5 SOX7 KBTBD2 PSMB5 IFRD2 RUNX1 TMEM59 TM7SF3 DPP8 RPS6KA3 ATP6V0D1 USP9Y RORA ENPP4 KMT2E CBFB CERS6 DNMBP WWTR1
MCUR1 DYRK1A C5orf24 HNRNPH3 CSNK1D SEPTIN2 SOS1 TNKS XPNPEP3 DVL1 BRWD1 PPM1B TSN PPFIA1 MDM2 NDFIP2

microRNA: hsa-miR-548am-5p
